Organism: Macaca mulatta
Source: Gene Ontology annotations
Aspect: biological process
Evidence codes: ISS sequence or structural similarity

Genes annotated directly (1):
- SOX9 (SRY-box transcription factor 9): involved in, ISS

GO term: otic vesicle formation
The process resulting in the transition of the otic placode into the otic vesicle, a transient embryonic structure formed during development of the vertebrate inner ear.
Identifier: GO:0030916
Synonyms: otocyst biosynthesis; otocyst formation
Parent terms: is a epithelial tube formation; part of otic vesicle morphogenesis
